# regulation of g1/s transition of mitotic cell cycle

Organism: Homo sapiens
Source: Harmonizome dataset GO Biological Process Annotations 2015
Set type: biological process

Any cell cycle regulatory process that controls the commitment of a cell from G1 to S phase of the mitotic cell cycle. (Gene Ontology, GO_2000045)

Genes (130):
AIF1, ANKRD17, ANXA1, APEX1, ATM, BCL2, BID, BRD7, CASP2, CCND1, CDC45, CDC6, CDC73, CDK10, CDK2, CDKN1A, CDKN1B, CDKN2B, COP1, CRADD, CTDSP1, CTDSP2, CTDSPL, CUL4A, CUL4B,
CYP1A1, DACT1, DDX3X, E2F1, E2F7, ECD, EZH2, FBXO31, FBXO7, FHL1, GIGYF2, GML, GTSE1, HACD1, HASPIN, ID2, INO80, JADE1, KANK2, KCNA5, KIF14, LSM10, LSM11, MDM2, MEPCE,
MTBP, MUC1, MYO16, NACC2, PDPN, PID1, PIDD1, PKD2, PLCB1, PLK5, PLRG1, PML, PPP1R1C, PRKDC, PRMT2, PSMA1, PSMA2, PSMA3, PSMA4, PSMA5, PSMA6, PSMA7, PSMA8, PSMB1, PSMB10,
PSMB11, PSMB2, PSMB3, PSMB4, PSMB5, PSMB6, PSMB7, PSMB8, PSMB9, PSMC1, PSMC2, PSMC3, PSMC4, PSMC5, PSMC6, PSMD1, PSMD10, PSMD11, PSMD12, PSMD13, PSMD14, PSMD2, PSMD3, PSMD4, PSMD5,
PSMD6, PSMD7, PSMD8, PSMD9, PSME1, PSME2, PSME3, PSME4, PSMF1, PTEN, PTPN6, RB1, RFWD3, RPA2, RPS27A, RPS27L, SENP2, SLFN11, SMARCA4, SOX4, TJP3, TP53, TP63, TP73, TRIAP1,
UBA52, UBB, UBC, UBE2E2, ZNF655

Link: http://amigo.geneontology.org/amigo/term/GO:2000045
